SCF ubiquitin ligase complex
Bos taurus, Gene Ontology annotations

A ubiquitin ligase complex in which a cullin from the Cul1 subfamily and a RING domain protein form the catalytic core; substrate specificity is conferred by a Skp1 adaptor and an F-box protein. SCF complexes are involved in targeting proteins for degradation by the proteasome. The best characterized complexes are those from yeast and mammals (with core subunits named Cdc53/Cul1, Rbx1/Hrt1/Roc1).

Identifier: GO:0019005
Synonyms: CDL1 complex; CRL1 complex; Cul1-RING ubiquitin ligase complex; cullin-RING ligase 1; SCF complex; Skp1/Cul1/F-box protein complex
Parent terms: is a cullin-RING ubiquitin ligase complex
Aspect: cellular component
Evidence codes: IBA biological aspect of ancestor; IEA electronic annotation; ISS sequence or structural similarity

Genes annotated directly (14):
- FBXL2 (F-box and leucine rich repeat protein 2): part of, ISS; IBA; IEA
- FBXW7 (F-box and WD repeat domain containing 7): part of, ISS; IEA
- TRIM21 (tripartite motif containing 21): colocalizes with, ISS
- FBXO48 (F-box protein 48): part of, IBA; IEA
- FBXL17 (F-box and leucine rich repeat protein 17): part of, IBA; IEA
- FBXL21 (F-box and leucine rich repeat protein 21): part of, IEA; ISS; IBA
- ARIH1 (ariadne RBR E3 ubiquitin protein ligase 1): colocalizes with, ISS
- SKP1 (S-phase kinase associated protein 1): part of, ISS
- FBXO4 (F-box protein 4): part of, ISS; IBA; IEA
- FBXO9 (F-box protein 9): part of, IEA; ISS; IBA
- FBXL5 (F-box and leucine rich repeat protein 5): part of, IEA; ISS; IBA
- FBXO3 (F-box protein 3): part of, ISS
- CCNF (cyclin F): part of, ISS
- FBXL6 (F-box and leucine rich repeat protein 6): part of, IEA; IBA

Genes annotated directly: part of, IBA (25):
FBXO45 CKS1B NCCRP1 FBXL4 FBXL22 FBXL14 DMAC2 TMEM183A FBXL18 F1MKA7 CKS2 CACYBP FBXO32 SPSB1 FBXO39 FBXO42 FBXL20 LOC786995 SPSB4 FBXL12 SPSB3 FBXL8 AMN1 FBXO15 LOC508086

Genes annotated directly: part of, IEA (15):
- BTRC (beta-transducin repeat containing E3 ubiquitin protein ligase)
- CUL1 (cullin 1)
- FBXL3 (F-box and leucine rich repeat protein 3)
- FBXL7 (F-box and leucine rich repeat protein 7)
- FBXO11 (F-box protein 11)
- FBXO17 (F-box protein 17)
- FBXO44 (F-box protein 44)
- FBXO46 (F-box protein 46)
- FBXW5 (F-box and WD repeat domain containing 5)
- FBXW8 (F-box and WD repeat domain containing 8)
- LOC112446327 (cullin-1-like)
- LOC112448833 (S-phase kinase-associated protein 1-like)
- RBX1 (ring-box 1)
- SKP2 (S-phase kinase associated protein 2)
- USP47 (ubiquitin specific peptidase 47)

Genes annotated directly: part of, ISS; IBA (4):
- FBXL15 (F-box and leucine rich repeat protein 15)
- FBXO2 (F-box protein 2)
- FBXO25 (F-box protein 25)
- FBXO6 (F-box protein 6)
